# Mybl1 (Myb proto-oncogene like 1)

Organism: Mus musculus
Source: DoRothEA, low-confidence levels D and E
Confidence scale: A (highest, curated) to E (lowest, predicted from motifs or co-expression)

Confidence E, positive mode of regulation (455):
1110032F04Rik, 4930503L19Rik, 4930550C14Rik, 4930579G24Rik, Aarsd1, Abat, Abcc2, Abcg3, Acsl6, Actr6, Acvr1, Add1, Aftph, Agbl5, Akap5, Alkbh1, Ambn, Ank3, Ankrd44, Anks1b, Apbb1, Arfgap2, Arhgap10, Arhgap15, Arhgap36,
Arhgef18, Arhgef25, Arhgef39, Arl4a, Arnt, Asb5, Atf7ip, Atl2, Atm, Atxn1, Axl, B020011L13Rik, Bap1, Bcar1, Bcl2, Begain, Brpf3, Camk4, Capg, Card11, Ccdc117, Ccdc180, Ccdc181, Ccl5, Ccsap,
Cct7, Cd160, Cd247, Cd28, Cd34, Cd69, Cd96, Cda, Cdca3, Cdipt, Cdk6, Celf2, Cenpi, Cenpk, Cep128, Cep135, Cep170, Cep192, Cep295, Cep78, Cep85l, Cerk, Cgn, Chst9, Cklf,
Cldn2, Cldnd1, Clec2d, Clec2e, Clec2g, Clec2h, Clec2i, Cln5, Clptm1, Cmc1, Cntln, Colq, Coq2, Cpap, Cpxm1, Crlf2, Crlf3, Csmd3, Ctps1, Cyld, Dao, Ddx3y, Dedd, Desi1, Dhrs2,
Dhx36, Diaph2, Diaph3, Dixdc1, Dll4, Dock10, Dsg4, Dthd1, Dtna, Dusp2, Dzip3, Eef1b2, Ehmt1, Eif4a2, Ell, Elmo1, Elob, Elovl5, Eml5, Entpd4, Entpd4b, Eomes, Epm2aip1, Etl4, Etv5,
Evl, Exoc6b, Fam120b, Fam13a, Fam216a, Fancm, Fas, Fat3, Fbxo25, Fchsd2, Fkbp7, Fnbp1, Fndc3a, Frem1, Frs2, Fut10, Fzd6, Gab3, Galc, Galnt11, Galnt14, Galnt15, Gatad2b, Gemin2, Gjb2,
Gldn, Gls, Gmnn, Gmpr, Gne, Gng5, Gopc, Gphr, Gpr15lg, Grap2, H2ax, H3c8, Hbp1, Hdac6, Hdx, Heatr5b, Hectd2, Hlf, Hmgb1, Hnf4g, Hrh1, Iapp, Icam1, Icos, Ifi208,
Ifi213, Ifi214, Ifih1, Ift81, Igsf21, Il4ra, Inpp4a, Iqschfp, Itga4, Itgal, Itk, Izumo2, Kctd20, Kif1a, Kif23, Klf12, Klhl35, Klrb1, Klrb1a, Klrb1b, Klrb1c, Klrb1f, Klrg1, Klrk1, Kntc1,
Lair1, Lca5l, Letmd1, Lin37, Lmbrd1, Lpxn, Lrfn4, Lrp12, Lrrc52, Lrrk1, Maged2, Man1a2, Map4k5, Map7, Mapre3, Marchf5, Mbnl1, Mcidas, Mcoln3, Mcu, Memo1, Mgat4a, Mlh1, Mpp4, Mpv17l2,
Mrpl9, Msl2, Mtbp, Mtif3, Mtr, Mtrf1, Mtss1, Myadm, Myc, Myef2, Nasp, Ndc80, Nectin1, Nedd4l, Nfatc2, Nit1, Nme4, Nptn, Nrcam, Nrep, Nucleolin, Nudt4, Nxt2, Omd, Or5ap2,
Or7d10, Or7d11, Or7d9, Or9a2, Osbpl1a, P2rx3, P2rx7, Paip1, Parp8, Paxbp1, Pde1c, Pde6b, Pde7a, Pde7b, Pdgfb, Pds5b, Pgd, Pheta1, Phf20l1, Phf7, Phip, Pif1, Pikfyve, Pla2g12a, Plcb2,
Plekhg3, Plxdc1, Pmaip1, Pms1, Pnkp, Polg2, Polr2e, Pom121, Pparg, Ppm1e, Ppox, Ppp1r12a, Ppp1r12b, Ppp1r35, Ppp2r2b, Pradc1, Prkcq, Prrc2c, Psenen, Psip1, Pstpip1, Ptbp3, Ptgdr, Ptger3, Ptger4,
Ptges3l, Ptk2, Ptpn22, Ptprc, Ptprk, Purb, Rad1, Rad51b, Rae1, Ralgps2, Rasa1, Rasa2, Rasgrp1, Rasgrp2, Rassf1, Rbbp5, Rcan1, Rfc4, Rfesd, Rftn1, Rfx5, Rfxap, Rnf185, Rnf34, Ropn1l,
Rpgrip1l, Rpl30, Rprd1b, Rundc1, Rxfp2, Samd3, Samd9l, Schip1, Scn3a, Sco1, Sec22b, Sema5b, Sema6a, Septin1, Septin12, Septin6, Septin7, Setd1b, Sez6, Sft2d3, Sgcd, Sh2d1a, Sh2d2a, Sh3bgr, Shkbp1,
Shoc1, Siah2, Slc12a2, Slc12a6, Slc25a53, Slc46a3, Slc49a3, Slc4a10, Slc9c1, Slf1, Slfn1, Slfn2, Slfn3, Slfn4, Slfn8, Slfn9, Smarca2, Smg6, Smim22, Snapc3, Snapc4, Sncaip, Snurf, Socs2, Sod2,
Sox5, Sp100, Spata22, Spef2, Spsb2, St8sia1, Stard10, Stard4, Stat1, Stat4, Steap1, Stk16, Stk38, Ston2, Suclg1, Svil, Synpo2, Sytl2, Tbc1d19, Tbc1d31, Tbx18, Tbx21, Tenm2, Tgfb2, Themis,
Thsd7b, Tigit, Tll2, Tmc3, Tmem71, Tnfaip8, Tnfrsf11b, Tnfsf9, Tnip3, Tox, Tpk1, Traf1, Trim33, Trpv4, Tsc22d3, Tspan17, Tspan32, Ttc17, U2af1l4, Uba7, Ube3c, Ubr3, Ubr4, Uhrf1, Uqcrq,
Usp2, Utp4, Veph1, Vezf1, Vps35l, Wee1, Wipf1, Wnt2b, Xkr5, Ypel1, Zap70, Zc2hc1a, Zc3h7a, Zfp108, Zfp109, Zfp114, Zfp141, Zfp235, Zfp367, Zfp386, Zfp395, Zfp719, Zfp90, Zfp91, Zfp93,
Zkscan7, Znfx1, Zup1, Zyx, Zzz3
